Relations of Homo sapiens PCED1A in curated interaction databases, through Pathway Commons

PCED1A interacts with CAV1 (IntAct) [PMID 17353931]; CDK2 (IntAct/BioGRID) [PMID 17353931]; CPSF7 (BioGRID) [PMID 33961781]; FXR1 (IntAct/BioGRID) [PMID 21653829]; HSPD1 (BioGRID) [PMID 33961781]; KRTAP10-3 (BioGRID) [PMID 25416956]; KRTAP10-7 (IntAct/BioGRID) [PMID 25416956]; KRTAP10-8 (IntAct/BioGRID) [PMID 25416956]; LONP1 (BioGRID) [PMID 33961781]; NOTCH2NLA (IntAct/BioGRID) [PMID 25416956]; PKP2 (BioGRID) [PMID 33961781]; PLSCR1 (IntAct/BioGRID/HPRD) [PMID 16189514]; RAP1B (BioGRID) [PMID 33961781]; S100PBP (BioGRID) [PMID 33961781]; TEX10 (BioGRID) [PMID 33961781]; TNFRSF14 (IntAct) [PMID 17353931]; UBE2M (IntAct/BioGRID) [PMID 17353931].